Organism: Bos taurus
Source: Gene Ontology annotations
Aspect: biological process
Evidence codes: IEA electronic annotation; ISS sequence or structural similarity

Genes annotated directly (3):
- ABCB8 (ATP binding cassette subfamily B member 8): involved in, IEA
- CCDC51 (coiled-coil domain containing 51): involved in, IEA
- LETM1 (leucine zipper and EF-hand containing transmembrane protein 1): involved in, IEA; ISS

GO term: mitochondrial potassium ion transmembrane transport
The process in which a potassium ion is transported across a mitochondrial membrane, into or out of the mitochondrion.
Identifier: GO:0140141
Parent terms: is a potassium ion transmembrane transport
